Organism: Mus musculus
Source: DoRothEA, low-confidence levels D and E
Confidence scale: A (highest, curated) to E (lowest, predicted from motifs or co-expression)

Confidence E, positive mode of regulation (232):
4930550C14Rik, 6820408C15Rik, Abcb9, Abhd1, Abhd10, Acox2, Adamts12, Adamts16, Add3, Afg2a, Aldh5a1, Angpt1, Ankar, Ankrd16, Aplnr, Ar, Arhgap12, Arhgap15, Arhgap20, Arhgef40, Arhgef6, Asic1, Astn2, Asxl3, Atf7,
Atf7ip, Atxn2, AW554918, Azin2, B3galnt1, Bbs9, Bicd1, Brd10, C1qtnf3, Capn5, Carns1, Cc2d2a, Ccdc152, Ccdc180, Ccdc191, Ccdc28b, Cdk6, Cep170, Cep57l1, Cep78, Cercam, Chic1, Clp1, Cmtm5, Cnpy4,
Commd10, Cpeb1, Cplane1, Creb3l2, Crispld1, Crmp1, Csrnp3, Ctps2, Cxcl12, Cyp39a1, Cyp46a1, Dbp, Det1, Dlg4, Dmgdh, Dnm1, Dnmt3b, Dnmt3c, Dok6, Dtwd2, Dzip3, Eef2kmt, Eml1, Enpp3, Epb41l2,
Esr1, Etf1, Extl2, Fam227b, Fam78b, Fbxl2, Fgf9, Fign, Foxk2, Furin, Gab1, Galm, Galnt16, Galt, Glcci1, Glt8d2, Gng2, Gpx8, Haao, Hfe, Hhat, Hltf, Hps6, Ift172, Ift27,
Igdcc4, Igip, Il17rd, Intu, Invs, Klf12, Klrg1, Ky, Lrg1, Lrrc17, Lrrc27, Lrrtm4, Lum, Mamstr, Man1c1, Mapk10, Matn2, Mcc, Mef2c, Meox2, Mindy4, Mipol1, Mllt3, Mmp11, Mmp16,
Mphosph9, Mpp1, Mpped2, Mtap, Naalad2, Naaladl2, Nfib, Nfkbib, Nid2, Nop14, Nr3c1, Nrep, Nudt6, Oaz2, Ogg1, Olfml1, Ophn1, Osbpl7, Osgepl1, Pcyox1l, Pibf1, Pknox2, Pogz, Prelid2, Prrg3,
Ptpn4, Rab3a, Rab7b, Rad54b, Rasgef1c, Rasgrp3, Raver2, Rbm12b1, Rbm12b2, Rcbtb2, Rcor2, Rflna, Rhoj, Rpe, Rpgrip1l, Runx1t1, Samd9l, Sardh, Scai, Scn4b, Sema4f, Sema5b, Senp7, Serpinb8, Serpini1,
Slc25a12, Slc35a1, Slitrk5, Smim8, Smo, Snapc3, Snhg4, Spag8, Spata7, Spef2, Spice1, Srpk2, Sspn, Stambpl1, Stau2, Stk32a, Tarbp1, Tbc1d19, Tcf4, Tcim, Tet2, Tmem8b, Tmlhe, Tnxb, Tril,
Trim45, Tro, Ttc14, Tub, Txnrd1, Uba7, Ubald2, Utp4, Wdpcp, Xaf1, Xkr4, Xylt2, Yeats2, Zbtb20, Zbtb37, Zc2hc1a, Zfp14, Zfp248, Zfp280d, Zfp445, Zfp457, Zfp462, Zfp518a, Zfp575, Zfp595,
Zfp618, Zfp738, Zfp827, Zfp90, Zfp953, Zmym4, Zranb3

Transcription factor: Tet1 (tet methylcytosine dioxygenase 1)
